Compound: CHF-6366
Species: Homo sapiens
Database: Probes & Drugs

Targets (4):
- ADRB2 (adrenoceptor beta 2): agonist; biochemical pActivity 11.4
- CACNA1C (calcium voltage-gated channel subunit alpha1 C): biochemical pActivity 4.3
- CHRM3 (cholinergic receptor muscarinic 3): antagonist; biochemical pActivity 10.2
- GPM3: biochemical pActivity 9.7
